# neuromast hair cell differentiation involved in neuromast regeneration

Organism: Danio rerio
Source: Gene Ontology annotations
Aspect: biological process
Evidence codes: IMP mutant phenotype

Differentiation of new neuromast sensory hair cells to replace those lost or destroyed by injury.

Genes annotated directly (3):
- ybx1 (Y box binding protein 1): acts upstream of or within, IMP PMID:40980064
- pho (phoenix): acts upstream of or within, IMP PMID:19381250
- gmds (GDP-mannose 4,6-dehydratase): acts upstream of or within, IMP PMID:41097001

Identifier: GO:0070658
Parent terms: is a neuromast hair cell differentiation; is a mechanoreceptor differentiation involved in mechanosensory epithelium regeneration; part of neuromast regeneration
